Gene set: hsa-miR-4283
Species: Homo sapiens
Database: Harmonizome dataset TargetScan Predicted Nonconserved microRNA Targets
Link: http://www.targetscan.org/cgi-bin/targetscan/vert_70/targetscan.cgi?mirg=hsa-miR-4283
Set type: microRNA
Association: target gene-microRNA associations predicted using nonconserved miRNA seed sequences
Measurement: association by computational motif search

Genes (570):
PXDNL, SIGLEC8, CCL16, MYO16, CECR2, GPR119, RBBP9, GSTM3, SERPINA1, POU2AF1, TRPC3, PDIA3, ARF4, LNP1, RBP2, KLF9, RFT1, CXCR2, STK26, PPP1R14D, STARD10, RRBP1, UNC93A, TMEM125, GSTK1,
KRTAP5-7, KRTAP5-4, KIF16B, WIPF1, DCP1A, SMIM8, ST8SIA6, PIP5K1B, ZNF398, ITGAL, FBXW10B, PER3, STK10, ZNF251, TBC1D14, WNT11, WDR48, RABIF, SAC3D1, CNTNAP1, HRCT1, TAGLN2, SERHL2, CARINH, EIPR1,
SLC34A1, XKR8, KRTAP8-1, MFAP3, NMRK2, NFX1, USP13, EFTUD2, PFDN1, NCCRP1, TRPM4, PDZD4, ZFAND2A, ADM2, SASH3, ERICH3, RNF11, PRF1, JAG1, ANKRD39, PARL, DAND5, MTURN, POU2F2, DIP2A,
ACSBG1, SMIM12, CTSD, KCTD16, TEX261, RBL1, JADE1, ADIPOR2, TMEM92, ACHE, TRAIP, NID1, ILF3, CENPB, PRKCE, ZNF689, RTEL1, LCN2, IP6K2, KCNQ1, CD300E, ARMC5, NEK11, C1QA, ACE,
MED22, NSD1, NLRP1, F5, SLA2, KIF1B, RGL2, FRMD1, AWAT2, PLCB2, SPMIP4, MYOF, GIPC3, PCDH12, GNG13, PPIE, MX1, PGC, NPM2, P2RY6, USP51, ANKRD11, PLXNB1, ATP5MF-PTCD1, CDH24,
PLD6, SEPTIN3, KCNJ1, KALRN, ZFR2, APLP1, BTN3A2, EPHA2, CCDC134, KRT5, TCAF2, NCALD, CD5, RAD23A, HSF2, ARHGEF18, PLXNB2, RBP3, GSK3A, PRRG1, CCDC62, CLIP2, ARHGAP1, PTCD1, NMUR1,
CASTOR3P, INSL3, ADRA2B, CXCL12, LTA, STH, HID1, DNASE1L2, SV2A, PFKFB4, GPR45, MAP2K3, THAP3, WFIKKN2, SEZ6, NEURL2, DOK7, PLA2G2F, SNX32, ARFRP1, ADCY9, SPRN, KLHL12, ATOH8, DDX17,
CLYBL, GALNS, SERINC2, SRXN1, SMARCB1, NCOA5, TBXT, FKBP15, DGKZ, FBXO27, CSF3, ANKRD13D, PRRC2B, RAB26, FBXO36, GNAL, SEC61A1, NUP98, FURIN, MAPK9, CCL11, TREML4, MLC1, DERL3, DGKI,
ZNF646, UBTD1, CD2BP2, MC2R, ZNF213, DCAKD, LINC02908, SBK1, SHISA2, TMEM8B, SLC35D2, MTCL2, ZMYND10, BMF, MCAM, VSX2, TSPOAP1, NDE1, TMEM201, CEP250, SPSB3, DDX19A, CDH23, CERS4, XXYLT1,
LYRM4, CUX1, LCNL1, EARS2, DAPK3, PKDREJ, ZNF384, HES5, FOXRED2, UNC13D, WDR18, DNAJB12, PLD4, FCHO1, TRIP10, TRIM11, TMEM268, IL22RA1, PGP, ITSN2, SH2D4B, MICALL1, G6PC2, PTAR1, ARC,
WIPF2, IKBKG, BAIAP2L1, BOK, RAVER1, LGI2, NR5A1, CXCR3, MAP2K5, ASIC1, SEC14L5, ZNF75D, CLDN3, TTYH2, MEIS3, SMG7, LOC100130357, LHPP, TK1, ABHD8, TUBB4A, ABCD1, CCDC85C, SH2D5, ZNF585B,
MTG2, ADORA2A, VPS37C, KIF26A, AP3S2, CIRBP, BORCS5, P2RY8, SIX5, CYB5R5, SPOCK1, ARPIN-AP3S2, SLC1A7, C1QC, B4GALT2, SPEG, UCP3, HTT, ADH6, ASIC4, LY6D, DESI1, HMGXB3, PPP2R3A, TNIP2,
TKFC, RXFP3, ATP8B2, LARS2, PTAFR, RGPD1, FBXO42, ANKS1B, BEAN1, MPP2, PLEC, IQSEC1, FAIM2, ULK2, KCTD2, PCIF1, DBNDD1, AQP6, APBA3, IGSF9B, TMBIM6, NUFIP1, CYTH2, GID4, MYO1D,
BCR, GTF3C5, MYRF, CCDC102A, SLC16A11, STING1, SETD1B, FIGN, APC2, TRIM67, CXCR1, CTXN1, P2RX1, TESK1, NAXE, LRRFIP1, BPI, REEP2, SLC9A9, POLR3A, CHRNA7, RNF44, KIAA0319L, PKP1, ANKRD36,
PNPLA5, IQGAP1, CAMK1G, WNT10B, CT55, TMT1A, RAI1, DUSP26, CPLX1, ACAP3, FOXL2, SLC6A19, ZC3H18, ERVV-1, NAT9, CAMK1D, CFAP126, DMPK, SYT1, ARHGEF17, LINC01465, ZZEF1, CTNNBIP1, TMCO4, GIGYF1,
TVP23A, KLHL30, EGFR, TMEM250, FGD2, FRAS1, MICAL3, GNG3, PKNOX2, EPS8L3, NCSTN, RAE1, FBXO44, LYPD6, SEC13, RCC1L, CACNG3, KCNIP3, IQSEC3, TPD52L3, WFDC13, IL25, DUSP8, TRIM44, TBC1D22B,
GOLIM4, SCN4B, LRRC20, VCL, LGALSL, FAAP100, FGF19, TRMU, MXD3, TICAM2, FADS6, STK35, AARS1, TMED7-TICAM2, TRAFD1, BCAP31, DNAL4, PDLIM2, FSTL1, MTMR3, SYT7, PIGV, BCL2L1, PSD, CFP,
ASAP3, GPR132, SLC22A11, GLUL, CDC42BPB, HSDL1, MYADML2, TAPT1, ODF2L, ALG6, KIAA1549L, SMLR1, NDEL1, PRKACA, PRRX2, TNFAIP3, ARSL, PPP2R1B, TEX13B, MMP15, ESRRB, INPPL1, SDR9C7, BICDL1, PNMA3,
RCBTB1, RASL12, TAF5L, TMEM132C, SYTL5, FBXL16, SEMG2, MRPL43, RAC2, PPT1, GDF5, FAM120AOS, PCDH19, AGXT2, CEP170B, PLPBP, ELFN2, ABCA13, C1orf115, ARGFX, OSBP2, UBR7, R3HDM4, GLDN, ABR,
SH2D1B, CTSS, MCC, STX18, CLCN7, ZBED10P, AGER, RALGAPA2, CMBL, ZNF341, CACFD1, MEOX1, SLC5A6, TIGAR, RAB40C, RAP1GAP, AKAP12, FZD4, SLC38A12, RNF216, COL4A6, CD1C, SYN1, ZNF768, BMP1,
C1orf53, NRSN1, KRABD3, COA3, NEK9, SEC16A, ZHX3, CACNB1, BIRC5, CTSC, RCOR1, LOC728392, LPP, POLA1, GRIA4, RNASEH2C, ZNF581, PLA2G6, CDKN1A, RNF4, SF1, PHF8, SLITRK1, TIGD3, PRAF2,
CIPC, RSAD1, ARHGAP23, ZNRF3, LIN28A, MAMSTR, GJA5, OSBPL5, CAMKK2, KY, ODAD1, GPR143, EBF1, MARVELD3, CRTC1, HDDC3, MTF1, GDE1, ZFP82, STMN1, CES2, TRAPPC5, PPME1, PPDPF, PUM1,
TYSND1, FZD2, KCNG4, TPSB2, GLYCTK, NODAL, IL10RA, MADD, UTS2B, CRCP, TPSAB1, ATP5IF1, PMM2, CAB39L, MORN1, AJAP1, SAP30BP, ADRA1D, LIPH, SLC52A3
